# SYNPR

Organism: Homo sapiens
Source: miEAA, NPInter mature

microRNAs (90):
- hsa-miR-101-3p
- hsa-miR-3183
- hsa-miR-1910-5p
- hsa-miR-3151-5p
- hsa-miR-548d-3p
- hsa-miR-29b-2-5p
- hsa-miR-580-3p
- hsa-miR-548c-3p
- hsa-miR-1228-3p
- hsa-miR-612
- hsa-miR-559
- hsa-miR-548i
- hsa-miR-635
- hsa-miR-549a-3p
- hsa-miR-30a-3p
- hsa-miR-449c-3p
- hsa-miR-1202
- hsa-miR-1911-3p
- hsa-miR-3120-3p
- hsa-miR-3125
- hsa-miR-500b-5p
- hsa-miR-454-3p
- hsa-miR-370-3p
- hsa-miR-639
- hsa-miR-29c-3p
- hsa-miR-769-3p
- hsa-miR-3147
- hsa-miR-34c-3p
- hsa-miR-891a-5p
- hsa-miR-509-3p
- hsa-miR-891b
- hsa-miR-34b-3p
- hsa-miR-1299
- hsa-miR-1285-3p
- hsa-miR-3154
- hsa-miR-519e-3p
- hsa-miR-515-3p
- hsa-miR-1178-3p
- hsa-miR-548a-5p
- hsa-miR-4295
- hsa-miR-432-3p
- hsa-miR-586
- hsa-miR-127-3p
- hsa-miR-943
- hsa-miR-29a-3p
- hsa-miR-548b-3p
- hsa-miR-30d-3p
- hsa-miR-545-3p
- hsa-miR-624-3p
- hsa-miR-30b-3p
- hsa-miR-30e-3p
- hsa-miR-33a-3p
- hsa-miR-21-3p
- hsa-miR-610
- hsa-miR-3126-3p
- hsa-miR-2113
- hsa-miR-449a
- hsa-miR-1324
- hsa-miR-190b-5p
- hsa-miR-20a-3p
- hsa-miR-628-3p
- hsa-miR-141-3p
- hsa-miR-3163
- hsa-miR-450b-3p
- hsa-miR-449b-3p
- hsa-miR-34a-3p
- hsa-miR-486-3p
- hsa-miR-1301-3p
- hsa-miR-1193
- hsa-miR-516b-3p
- hsa-miR-1272
- hsa-miR-875-3p
- hsa-miR-3121-3p
- hsa-miR-548j-5p
- hsa-miR-548h-5p
- hsa-miR-377-3p
- hsa-miR-30c-1-3p
- hsa-miR-2115-3p
- hsa-miR-25-3p
- hsa-miR-499a-3p
- hsa-miR-93-3p
- hsa-miR-516a-3p
- hsa-miR-548w
- hsa-miR-3137
- hsa-miR-4279
- hsa-miR-548s
- hsa-miR-218-1-3p
- hsa-miR-877-3p
- hsa-miR-151a-3p
- hsa-miR-3189-3p
